Organism: Homo sapiens
Source: Gene Ontology annotations
Aspect: biological process
Evidence codes: IBA biological aspect of ancestor; IDA direct assay; IEA electronic annotation; IGI genetic interaction; IMP mutant phenotype; ISS sequence or structural similarity; NAS non-traceable author statement

Genes annotated directly (16):
- CD93 (CD93 molecule): involved in, NAS PMID:9047234
- CRTC3 (CREB regulated transcription coactivator 3): involved in, IMP PMID:23033494
- EDN2 (endothelin 2): involved in, IDA PMID:12207323
- FCER2 (Fc epsilon receptor II): involved in, IDA PMID:7544003
- FCGR3A (Fc gamma receptor IIIa): involved in, IDA PMID:10728755
- FOXP1 (forkhead box P1): involved in, IDA PMID:18799727
- IFNG (interferon gamma): involved in, IBA
- IGHE (immunoglobulin heavy constant epsilon): involved in, IDA PMID:7544003
- IL13 (interleukin 13): involved in, IGI with IL4 (results in development of M2 macrophage) PMID:30634164; IEA
- IL4 (interleukin 4): involved in, IGI with IL13 (results in development of M2 macrophage) PMID:30634164
- SLC11A1 (solute carrier family 11 member 1): involved in, ISS
- STK39 (serine/threonine kinase 39): involved in, IEA
- TLR1 (toll like receptor 1): involved in, NAS PMID:11607792
- TLR4 (toll like receptor 4): involved in, IMP PMID:10835634
- TMEM106A (transmembrane protein 106A): involved in, ISS; IBA; IEA
- WNK4 (WNK lysine deficient protein kinase 4): involved in, IEA

Further genes annotated to more specific terms (39):
AGER, AIF1, APP, AZU1, C1QA, C5AR1, CLU, CX3CL1, CX3CR1, DYSF, FPR2, GRN, HAVCR2, HMGB1, IFI35, IFNGR1, IFNGR2, IL10, IL10RA, IL1B, IL1R1, IL1RAP, IL33, ITGAM, ITGB2,
JAK2, LBP, MAPT, MIR181C, NMI, PLCG2, SBNO2, SNCA, SYK, TLR6, TLR9, TNF, TREM2, TYROBP

GO term: macrophage activation
A change in morphology and behavior of a macrophage resulting from exposure to a cytokine, chemokine, cellular ligand, or soluble factor.
Identifier: GO:0042116
Synonyms: macrophage polarization
Parent terms: is a myeloid leukocyte activation
Child terms with annotated genes: microglial cell activation (33); macrophage activation involved in immune response (19)
